# autosomal recessive pseudohypoaldosteronism type 1

Organism: Mus musculus
Source: Alliance of Genome Resources disease annotations
Evidence codes: TAS traceable author statement

A pseudohypoaldosteronism characterized by enal salt wasting and high concentrations of sodium in sweat, stool, and saliva that has material basis in homozygous or compound heterozygous mutation in any one of 3 genes encoding subunits of the epithelial sodium channel (ENaC): SCNN1A, SCNN1B, or SCNN1G.

Associated genes (2):
- Scnn1b (sodium channel, nonvoltage-gated 1 beta): implicated, TAS (Scnn1b<tm1Wsh>) PMID:9990092
- Scnn1g (sodium channel, nonvoltage-gated 1 gamma): implicated, TAS (Scnn1g<tm1Bhk>) PMID:9788978

Identifier: DOID:0060854
Synonyms: autosomal recessive PHA 1; autosomal recessive pseudohypoaldosteronism type I; PHA1B; recessive pseudohypoaldosteronism type I
Parent terms: is a autosomal recessive disease; is a pseudohypoaldosteronism
